Disease: Orthostatic Intolerance
Species: Homo sapiens
Database: Rat Genome Database disease ontology annotations
Description: Symptoms of cerebral hypoperfusion or autonomic overaction which develop while the subject is standing, but are relieved on recumbency. Types of this include NEUROCARDIOGENIC SYNCOPE; POSTURAL ORTHOSTATIC TACHYCARDIA SYNDROME; and neurogenic ORTHOSTATIC HYPOTENSION. (From Noseworthy, JH., Neurological Therapeutics Principles and Practice, 2007, p2575-2576)
Identifier: DOID:9004453
Synonyms: MITRAL VALVE PROLAPSE SYNDROME
Parent terms: is a neurocirculatory asthenia; is a Primary Dysautonomias; is a Neurologic Manifestations
Child terms with annotated genes: Orthostatic Hypotension (11); Vasovagal Syncope (4)
Evidence codes: EXP inferred from experiment; IAGP association of genotype and phenotype

Genes annotated directly (1):
- SLC6A2 (solute carrier family 6 member 2): EXP from CTD PMID:11458707; IAGP from ClinVar; IAGP from OMIM; 1 more

Further genes annotated to more specific terms (14):
DBH MT-ND2 VCP CASQ2 ABCB1 HSPA5 COL4A1 GNAS NPPB CYB561 OPRD1 RYR1 OPRM1 GNB3
